# PMC4021575 F3

Organism: Homo sapiens
Source: Enrichr library PFOCR Pathways 2023
Set type: genes read from a pathway figure of a published paper
Resource: https://pfocr.wikipathways.org/

Genes (10):
BAD, FAS, INS, INS2, INSR, LTA, PDGFB, RHEB, SI, TSC2

Study: PMC4021575
